Gene list: 15361855-Table3
Species: Homo sapiens
Database: Harmonizome dataset GeneSigDB Published Gene Signatures
Study: PMID:15361855
Link: http://genesigdb.org/genesigdb/signaturedetail.jsp?signatureId=15361855-Table3
Set type: PubMedID
Association: gene-PubMedID associations by PubMedID of publication reporting gene signature
Measurement: association by data aggregation

Genes (16):
- CCND1 (cyclin D1)
- CD47 (CD47 molecule)
- DAB2 (DAB adaptor protein 2)
- DIRAS3 (DIRAS family GTPase 3)
- EDN1 (endothelin 1)
- F2R (coagulation factor II thrombin receptor)
- GATA6 (GATA binding protein 6)
- GRK5 (G protein-coupled receptor kinase 5)
- MFAP5 (microfibril associated protein 5)
- MMP14 (matrix metallopeptidase 14)
- NEDD9 (neural precursor cell expressed, developmentally down-regulated 9)
- PTK2 (protein tyrosine kinase 2)
- RECK (reversion inducing cysteine rich protein with kazal motifs)
- SNX1 (sorting nexin 1)
- VAV3 (vav guanine nucleotide exchange factor 3)
- YES1 (YES proto-oncogene 1, Src family tyrosine kinase)
